PC(18:0/20:3(5Z,8Z,11Z))
Homo sapiens, Harmonizome dataset HMDB Metabolites of Enzymes

Link: http://www.hmdb.ca/metabolites/HMDB08046
Set type: metabolite
Association: protein-metabolite associations by manual literature curation
Measurement: association by literature curation

Genes (77):
SGMS2 ATP8B3 PLA2G4C LRAT PLA2G6 PLD3 PCYT1A PLD2 PCTP LYPLA1 PLD4 CHPT1 PITPNM1 PLA2G3 PEMT PTDSS1 PLA2G10 ATP8A1 LPCAT3 PLA2G4D BDH1 PLA2G2A PLD1 SCGB1A1 ATP10A
PLD6 ATP10D ATP8B4 PLSCR4 PEBP1 PITPNA LPCAT1 PLA2G4F ATP8B2 ATP8A2 ATP11B PLA2G15 PLA2G4E PLA2G2F MOGAT2 CLC PLSCR5 PLA2G4B PLSCR1 PLCD3 ARFGAP1 PLA2G12B PLA2G2C PLA2G1B PITPNM2
CEPT1 LYPLA2 PLA2G2D ATP8B1 SGMS1 ABCB4 PNPLA6 ATP10B PLA2G5 CHKA PCYT1B PLA2G12A ATP11C APOA5 LPCAT2 PLA2G2E PITPNB PLSCR3 PLTP PLA2G4A PEBP4 PITPNM3 PLB1 ATP9A PLSCR2
ATP11A LCAT
